acrosomal vesicle
Bos taurus, Gene Ontology annotations

A structure in the head of a spermatozoon that contains acid hydrolases, and is concerned with the breakdown of the outer membrane of the ovum during fertilization. It lies just beneath the plasma membrane and is derived from the lysosome.

Identifier: GO:0001669
Synonyms: acrosomal granule; acrosome
Parent terms: is a secretory granule
Child terms with annotated genes: acrosomal membrane (22); acrosomal matrix (2)
Aspect: cellular component
Evidence codes: IBA biological aspect of ancestor; IDA direct assay; IEA electronic annotation; ISS sequence or structural similarity

Genes annotated directly (6):
- ATP6V0A2 (ATPase H+ transporting V0 subunit a2): located in, ISS
- CLPSL2 (colipase like 2): is active in, IEA
- CXADR (CXADR Ig-like cell adhesion molecule): located in, ISS
- PLCZ1 (phospholipase C zeta 1): located in, IEA; ISS
- SPACDR (sperm acrosome developmental regulator): located in, IEA; ISS
- TMEM95 (transmembrane protein 95): located in, IDA PMID:28859280

Genes annotated directly: located in, IEA (48):
A0AAA9ST46, ACE3, AKAP3, ATP6V1E2, ATP8B3, CAPN11, CCDC62, CDC42, CLK3, DCXR, DLD, DPEP3, DYNLT4, GOLGA1, HYAL3, ICA1L, IL4I1, IQCF2, IQCF5, KNL1, LOC100125949, LOC516849, MORN3, PCSK4, POMT1,
PPFIA3, PRSS55, RAB2A, RACGAP1, SEPTIN12, SNAPIN, SPACA1, SPACA4, SPACA7, SPACA9, SPAG17, SPAG8, SPATA1, SPATA16, STK31, SYT8, TBC1D21, TCP1, TCP11, TSSK1, TSSK2, TXNDC8, VDAC2

Genes annotated directly: is active in, IBA | located in, IEA (12):
ACR, ACRBP, SPESP1, FAM170B, TMPRSS12, CATSPER3, CATSPER4, ENKUR, TRIM36, LRGUK, ZPBP2, IQUB

Genes annotated directly: located in, ISS; IEA (8):
- ACTL7A (actin like 7A)
- ACTL9 (actin like 9)
- GLIPR1L1 (GLIPR1 like 1)
- IFT20 (intraflagellar transport 20)
- PRKACA (protein kinase cAMP-activated catalytic subunit alpha)
- SCNN1A (sodium channel epithelial 1 subunit alpha)
- SEPTIN14 (septin 14)
- TEKT3 (tektin 3)

Genes annotated directly: is active in, IBA (7):
LYZL6, SPACA3, LOC509761, SPAM1, MROH2B, SPACA5, LOC522334

Genes annotated directly: is active in, IBA | located in, ISS; IEA (4):
- CABS1 (calcium binding protein, spermatid associated 1)
- IQCF1 (IQ motif containing F1)
- LYZL4 (lysozyme like 4)
- PRSS37 (serine protease 37)

Further genes annotated to more specific terms (17):
CAV2, CD46, CYLC1, EQTN, IZUMO1, IZUMO3, LOC101904413, LOC104972622, LOC518224, MFGE8, PKDREJ, SERPINA5, TMCO2, TMEM190, TMEM225, TRIP11, VPS13B
